smoothened signaling pathway
Homo sapiens, Gene Ontology annotations

The series of molecular signals generated as a consequence of activation of the transmembrane protein Smoothened.

Identifier: GO:0007224
Synonyms: hedgehog signaling pathway; smoothened signalling pathway
Parent terms: is a cell surface receptor signaling pathway
Aspect: biological process
Evidence codes: IBA biological aspect of ancestor; IDA direct assay; IEA electronic annotation; IEP expression pattern; IMP mutant phenotype; ISS sequence or structural similarity; NAS non-traceable author statement; TAS traceable author statement

Genes annotated directly (23):
- CDON (cell adhesion associated, oncogene regulated): involved in, IMP PMID:21802063; IEA
- DHH (desert hedgehog signaling molecule): involved in, IDA PMID:24342078; IDA PMID:33063110; IBA; IEA
- DISP2 (dispatched RND transporter family member 2): involved in, NAS PMID:16258256; IBA
- DISP3 (dispatched RND transporter family member 3): involved in, NAS PMID:16258256
- DYRK2 (dual specificity tyrosine phosphorylation regulated kinase 2): involved in, IMP PMID:18455992
- EVC2 (EvC ciliary complex subunit 2): involved in, IEA; ISS
- GLI1 (GLI family zinc finger 1): involved in, IDA PMID:10559945; TAS PMID:11001584; IDA PMID:17035233; IDA PMID:19878745; 4 more
- GLI2 (GLI family zinc finger 2): involved in, IDA PMID:15994174; IDA PMID:20154143; IDA PMID:31279575; IDA PMID:38968120; 2 more
- GLI3 (GLI family zinc finger 3): involved in, IDA PMID:10075717; IDA PMID:10375510; TAS PMID:11001584; IDA PMID:20154143; 5 more
- GPC2 (glypican 2): involved in, IBA; IEA
- HES5 (hes family bHLH transcription factor 5): involved in, ISS
- IFT25 (intraflagellar transport 25): involved in, IBA; IEA
- IHH (Indian hedgehog signaling molecule): involved in, IDA PMID:21537345; IDA PMID:24342078; ISS; IBA; 1 more
- KIAA0586 (KIAA0586): involved in, IEA; ISS
- MAP3K10 (mitogen-activated protein kinase kinase kinase 10): involved in, IMP PMID:18455992
- PTCHD1 (patched domain containing 1): involved in, IDA PMID:20844286
- SHH (sonic hedgehog signaling molecule): involved in, IEP PMID:17850284; IDA PMID:29954986; IDA PMID:29995851; IDA PMID:30139912; 7 more
- SMO (smoothened, frizzled class receptor): involved in, IEP PMID:17850284; IMP PMID:19304771; IMP PMID:21177415; IDA PMID:31168089; 7 more
- STIL (STIL centriolar assembly protein): involved in, ISS; IBA
- STK36 (serine/threonine kinase 36): involved in, IMP PMID:31279575; ISS; IBA; IEA
- TCTN2 (tectonic family member 2): involved in, ISS; IBA; IEA
- TCTN3 (tectonic family member 3): involved in, IMP PMID:22883145; IBA
- ULK3 (unc-51 like kinase 3): involved in, IDA PMID:31279575

Genes annotated directly: involved in, ISS; IEA (10):
- ARL13B (ARF like GTPase 13B)
- B9D1 (B9 domain containing 1)
- CC2D2A (coiled-coil and C2 domain containing 2A)
- IFT27 (intraflagellar transport 27)
- IFT56 (intraflagellar transport 56)
- PKD2L1 (polycystin 2 like 1, transient receptor potential cation channel)
- SEPTIN2 (septin 2)
- TMEM17 (transmembrane protein 17)
- TMEM231 (transmembrane protein 231)
- TTBK2 (tau tubulin kinase 2)

Genes annotated directly: involved in, IBA (7):
DISP1 HIPK1 HIPK2 MGRN1 SCUBE1 SCUBE2 SCUBE3

Genes annotated directly: involved in, IEA (7):
- CHRD (chordin)
- EVC (EvC ciliary complex subunit 1)
- IFT172 (intraflagellar transport 172)
- NOG (noggin)
- PDX1 (pancreatic and duodenal homeobox 1)
- TUBA1A (tubulin alpha 1a)
- ZIC3 (Zic family zinc finger 3)
